Disease: Hajdu-Cheney Syndrome
Species: Homo sapiens
Database: DisGeNET, all sources
UMLS: C0917715
Class: Disease or Syndrome

Score 0.3 or more (1):
- NOTCH2 (notch receptor 2)

Score below 0.1, mostly text-mined (7):
MMP2 GRAP2 JAG1 HPX NOTCH3 TNF FBXW7
